GO term: ATPase inhibitor activity
Species: Xenopus laevis
Database: Gene Ontology annotations
Description: Binds to and stops, prevents or reduces an ATP hydrolysis activity.
Identifier: GO:0042030
Synonyms: adenosinetriphosphatase inhibitor
Parent terms: is a molecular function inhibitor activity
Aspect: molecular function
Evidence codes: IEA electronic annotation

Genes annotated directly: enables, IEA (4):
- pln.L (phospholamban L homeolog)
- atp5if1.L (ATP synthase inhibitory factor subunit 1 L homeolog)
- atp5if1.S (ATP synthase inhibitory factor subunit 1 S homeolog)
- pln.S (phospholamban S homeolog)
